negative regulation of transcription by RNA polymerase II
Sus scrofa, Gene Ontology annotations

Any process that stops, prevents, or reduces the frequency, rate or extent of transcription mediated by RNA polymerase II.

Identifier: GO:0000122
Synonyms: down regulation of transcription from RNA polymerase II promoter; down-regulation of transcription from RNA polymerase II promoter; downregulation of transcription from RNA polymerase II promoter; inhibition of transcription from RNA polymerase II promoter; negative regulation of transcription from Pol II promoter; negative regulation of transcription from RNA polymerase II promoter
Parent terms: is a regulation of transcription by RNA polymerase II; is a negative regulation of DNA-templated transcription
Regulates: negatively regulates transcription by RNA polymerase II
Child terms with annotated genes: negative regulation of transcription initiation by RNA polymerase II (5); negative regulation of termination of RNA polymerase II transcription (2)
Aspect: biological process
Evidence codes: IBA biological aspect of ancestor; IEA electronic annotation; IMP mutant phenotype; ISS sequence or structural similarity

Genes annotated directly (6):
- MED1 (mediator complex subunit 1): involved in, ISS; IEA
- DMRT1 (doublesex and mab-3 related transcription factor 1): involved in, IEA; ISS
- FASLG (Fas ligand): involved in, IEA; ISS
- SOX11 (SRY-box transcription factor 11): involved in, ISS; IBA; IEA
- SMYD2 (SET and MYND domain containing 2): involved in, ISS; IEA
- LDB1 (LIM domain binding 1): involved in, IMP (has input CGA) PMID:17005264; IBA

Genes annotated directly: involved in, IBA (138):
- BRMS1L (BRMS1 like transcriptional repressor)
- SOX14 (SRY-box transcription factor 14)
- SOX12 (SRY-box transcription factor 12)
- A0A8W4FP41
- ZBTB26 (zinc finger and BTB domain containing 26)
- A0A8W4FAX5
- RARA (retinoic acid receptor alpha)
- HES5 (hes family bHLH transcription factor 5)
- ZBTB39 (zinc finger and BTB domain containing 39)
- A0A8W4FA24
- A0A287B5P1
- A0A8W4FJN9
- ZBTB17 (zinc finger and BTB domain containing 17)
- PLAGL1 (PLAG1 like zinc finger 1)
- ATXN1L (ataxin 1 like)
- A0A5G2QN49
- A0A8W4FIM5
- ZBTB20 (zinc finger and BTB domain containing 20)
- EHMT1 (euchromatic histone lysine methyltransferase 1)
- OSR2 (odd-skipped related transciption factor 2)
- GATA3 (GATA binding protein 3)
- LOC110257696 (melanoma-associated antigen 10)
- BCORL1 (BCL6 corepressor like 1)
- I3L7N1
- MTA1 (metastasis associated 1)
- NR2E1 (nuclear receptor subfamily 2 group E member 1)
- A0A5G2RD63
- I3LTP2
- LIN37 (lin-37 DREAM MuvB core complex component)
- PIAS3 (protein inhibitor of activated STAT 3)
- F1RWE6
- A0A286ZU60
- MTA3 (metastasis associated 1 family member 3)
- MAGEB18
- ZNF8 (zinc finger protein 8)
- LOC100517161 (uncharacterized LOC100517161)
- ZNF41 (zinc finger protein 41)
- A0A286ZYR6
- A0A5G2RK01
- SOX8 (SRY-box transcription factor 8)
- SOX10 (SRY-box transcription factor 10)
- LDB2 (LIM domain binding 2)
- MACROH2A1 (macroH2A.1 histone)
- RIPPLY1 (ripply transcriptional repressor 1)
- ZNF658 (zinc finger protein 658)
- MAGEB10
- A0A5G2QV82
- A0A5G2R220
- ZNF22 (zinc finger protein 22)
- SAP130 (Sin3A associated protein 130)
- MBD1 (methyl-CpG binding domain protein 1)
- ZBTB34 (zinc finger and BTB domain containing 34)
- MIER1 (MIER1 transcriptional regulator)
- A0A5G2QHX7
- F1SPV5
- ZNF32 (zinc finger protein 32)
- HIC2 (HIC ZBTB transcriptional repressor 2)
- ZNF212 (zinc finger protein 212)
- LOC110255204
- ZBTB37 (zinc finger and BTB domain containing 37)
- EHMT2 (euchromatic histone lysine methyltransferase 2)
- NR0B2 (nuclear receptor subfamily 0 group B member 2)
- RIPPLY2 (ripply transcriptional repressor 2)
- PPARD (peroxisome proliferator activated receptor delta)
- A0A8W4FFS7
- LMCD1 (LIM and cysteine rich domains 1)
- GATA5 (GATA binding protein 5)
- MBD3 (methyl-CpG binding domain protein 3)
- ZNF12 (zinc finger protein 12)
- A0A8W4FI49
- PER2 (period circadian regulator 2)
- A0A8W4FLL3
- MAGED4 (MAGE family member D4)
- A0A8W4F752
- A0A287A3P4
- NR1I2 (nuclear receptor subfamily 1 group I member 2)
- HES3 (hes family bHLH transcription factor 3)
- A0A287A207
- LOC100627762 (zinc finger protein 33B)
- SOX21 (SRY-box transcription factor 21)
- MAGEB3 (MAGE family member B3)
- LOC100521785 (zinc finger protein 2)
- A0A8W4FH67
- ZNF510 (zinc finger protein 510)
- THRB (thyroid hormone receptor beta)
- NR1I3 (nuclear receptor subfamily 1 group I member 3)
- NR1H2 (nuclear receptor subfamily 1 group H member 2)
- F1RQ31
- ZFP82 (ZFP82 zinc finger protein)
- MAGEE2 (MAGE family member E2)
- ZBTB45 (zinc finger and BTB domain containing 45)
- A0A8W4FKA7
- SKIL (SKI like proto-oncogene)
- MAGEH1 (MAGE family member H1)
- HES2 (hes family bHLH transcription factor 2)
- MAEL (maelstrom spermatogenic transposon silencer)
- LOC110261334
- INSM2 (INSM transcriptional repressor 2)
- GATA4 (GATA binding protein 4)
- LRRFIP1 (LRR binding FLII interacting protein 1)
- HELT (helt bHLH transcription factor)
- SOX3 (SRY-box transcription factor 3)
- ZNF398 (zinc finger protein 398)
- HES4 (hes family bHLH transcription factor 4)
- MIER2 (MIER family member 2)
- A0A5G2R160
- PER3 (period circadian regulator 3)
- HES7 (hes family bHLH transcription factor 7)
- MIER3 (MIER family member 3)
- A0A286ZMQ5
- SKOR1 (SKI family transcriptional corepressor 1)
- ZNF782 (zinc finger protein 782)
- A0A286ZRI9
- PATZ1 (POZ/BTB and AT hook containing zinc finger 1)
- PCGF1 (polycomb group ring finger 1)
- THRA (thyroid hormone receptor alpha)
- ZBTB49 (zinc finger and BTB domain containing 49)
- A0A8W4FMG0
- TRO (trophinin)
- SIN3B (SIN3 transcription regulator family member B)
- ZBTB6 (zinc finger and BTB domain containing 6)
- LOC100627241 (uncharacterized LOC100627241)
- PHF12 (PHD finger protein 12)
- DNAJB4 (DnaJ heat shock protein family (Hsp40) member B4)
- A0A287B6C2
- ATXN1 (ataxin 1)
- A0A287A9I2
- A0A5G2Q808
- A0A287AWU5
- ZBTB10 (zinc finger and BTB domain containing 10)
- A0A8W4FQP5
- ZBTB33 (zinc finger and BTB domain containing 33)
- ZBTB12 (zinc finger and BTB domain containing 12)
- MAGEF1 (MAGE family member F1)
- PER1 (period circadian regulator 1)
- BRMS1 (BRMS1 transcriptional repressor and anoikis regulator)
- MTA2 (metastasis associated 1 family member 2)
- FHL2 (four and a half LIM domains 2)

Genes annotated directly: involved in, IEA (389):
A0A287A0S5, ACE2, AEBP1, AMOT, ANXA4, APBB2, ARID5A, ARID5B, ARX, ASCL1, ASCL2, ASCL4, ASCL5, ATF3, ATF4, ATN1, BACH1, BACH2, BATF3, BCL11A, BIN1, BMP6, CALR, CBFA2T3, CBFB,
CC2D1A, CC2D1B, CCND1, CDC73, CDKN2A, CDX2, CEBPG, CGGBP1, CHD3, CHD5, CNBP, CNOT1, CPEB3, CREB1, CREB3L1, CREBBP, CRY1, CRY2, CTNNBIP1, CTNND1, CTR9, CUX2, CXXC5, DAB2, DAB2IP,
DACH1, DACT1, DCAF1, DDX20, DEAF1, DKK1, DLL4, DLX1, DLX4, DMBX1, DNAJA3, DNMT3A, DR1, DRAP1, DUSP26, E2F1, E2F6, E2F7, E2F8, EDN1, EDNRB, ELANE, EN1, EP300, EPO,
ERF, ESR1, ESR2, ESRRA, ETS2, ETV3, ETV5, ETV6, ETV7, EZR, F1RTW1, FBP1, FERD3L, FEZF1, FEZF2, FNIP1, FNIP2, FOXC1, FOXC2, FOXD3, FOXH1, FOXJ1, FOXK1, FOXK2, FOXM1,
FOXO3, FOXP2, FOXP3, FOXP4, FOXQ1, FOXR1, FOXS1, FRK, FZD6, GADD45A, GFI1, GLI3, GLIS1, GLIS2, GPS2, GSC, GTF2IRD1, GZF1, HAND1, HCLS1, HDAC10, HDAC2, HDAC3, HDAC4, HDAC5,
HDAC7, HDAC9, HESX1, HHEX, HIC1, HINFP, HIPK2, HIVEP1, HJV, HMBOX1, HMGA2, HMGB2, HMX1, HOXA2, HOXB13, HOXB8, HOXD9, HSF1, HSF4, IKZF5, IL33, IL4, IMPACT, IRF2BPL, IRF3,
IRF8, IRX1, IRX2, IRX3, ISL1, ISX, JARID2, JDP2, JUN, KAT2A, KAT2B, KAT5, KDM1A, KEAP1, KLF16, LARP7, LCOR, LEF1, LEP, LOC100520248, LOC100737756, LOC102165761, LOC110261296, LOXL2, MAD2L2,
MAFK, MAP3K10, MAZ, MBD2, MBIP, MCPH1, MDM2, MED13, MEN1, MITF, MLXIPL, MMP12, MNT, MORC3, MSC, MSX1, MSX2, MXD1, MXD3, MYC, MYOZ1, MYPOP, MZF1, NACC2, NANOG,
NCK1, NEDD4, NEUROG3, NFATC2, NFATC3, NFATC4, NFE2L3, NFIL3, NFKB1, NIPBL, NKAP, NKX2-5, NKX3-1, NKX3-2, NKX6-2, NKX6-3, NOP53, NOTCH1, NOTCH4, NR1H3, NR2C1, NR3C1, NR4A2, NUPR2, OTP,
OTUD7B, OVOL1, OVOL2, PARP1, PARP9, PAWR, PAX4, PCGF6, PHB1, PHF19, PHF6, PLA2G10, PLK1, PLK3, POLE3, POU4F1, POU4F2, POU6F1, PPID, PRDM1, PRDM12, PRDM16, PRDM2, PRDM5, PRDM6,
PROX1, PROX2, PSEN1, PSMD10, PTPRC, PURA, PURB, RALY, RBPJ, RELA, RGPD4, RIF1, RPL23, RPS14, RUNX3, RXRA, SALL1, SAMD7, SAP30, SATB1, SCRT1, SEMA4D, SFPQ, SFRP4, SHOX2,
SIRT2, SLA2, SMAD4, SMAD5, SMAD7, SNAI1, SNAI2, SNAI3, SNW1, SOX18, SOX30, SP5, SPDEF, SRC, SREBF2, SUFU, SUPT4H1, SUPT5H, SUZ12, TADA3, TAF3, TAF7, TAF9B, TBX2, TBX20,
TBX21, TBX22, TBX3, TBX6, TCF21, TCF23, TCF3, TCF7L2, TCFL5, TFAP2B, TFAP2C, TFDP1, TFEC, THAP1, THAP11, THAP5, THAP7, TLE5, TMBIM6, TNF, TNFSF11, TRAF6, TRIB1, TRPV1, TSC22D4,
TWIST1, UHRF1, UXT, VAX1, VAX2, VEGFA, VSX2, WFS1, WT1, WWC1, WWC2, WWC3, YAP1, YEATS2, YWHAZ, ZBED6, ZBTB1, ZBTB16, ZBTB18, ZBTB21, ZBTB5, ZBTB7A, ZBTB7B, ZBTB8A, ZC3H4,
ZC3H6, ZC3H8, ZEB1, ZEB2, ZFHX3, ZFP92, ZFPM2, ZHX1, ZHX2, ZKSCAN8, ZMYND8, ZNF140, ZNF148, ZNF174, ZNF175, ZNF189, ZNF202, ZNF205, ZNF217, ZNF219, ZNF227, ZNF239, ZNF263, ZNF268, ZNF281,
ZNF304, ZNF445, ZNF512B, ZNF536, ZNF544, ZNF652, ZNF653, ZNF667, ZNF668, ZNF692, ZNF750, ZNF76, ZNF800, ZNF892

Genes annotated directly: involved in, IBA; IEA (64):
A0A8W4FHE4, BEND3, BHLHE40, BHLHE41, CBX2, CBX4, CBX6, CBX7, DMAP1, DNAJB1, DNMT3B, FLCN, GATA1, GATA6, HES1, HES6, HEY1, HEY2, HEYL, INSM1, KANK2, KCNIP3, KMT5A, LYAR, MACROH2A2,
NCOR1, NCOR2, NFX1, NR0B1, NR1D1, NR1D2, NR1H4, NR2F1, NR2F2, NR2F6, NRIP1, OSR1, PCGF2, PIAS1, PPARA, SAMD1, SIN3A, SIRT6, SKI, SKOR2, SOX1, SOX4, SOX9, TBL1XR1, TGIF1,
TGIF2, TRIM27, URI1, USP2, VDR, WWP2, ZBED2, ZBTB14, ZBTB2, ZBTB32, ZBTB46, ZFPM1, ZGPAT, ZNF366

Genes annotated directly: involved in, IEA; IBA (9):
- MECP2 (methyl-CpG binding protein 2)
- GATAD2A (GATA zinc finger domain containing 2A)
- ID2 (inhibitor of DNA binding 2)
- ID1 (inhibitor of DNA binding 1)
- GATAD2B (GATA zinc finger domain containing 2B)
- ID4 (inhibitor of DNA binding 4)
- HEXIM2 (HEXIM P-TEFb complex subunit 2)
- ID3 (inhibitor of DNA binding 3)
- HEXIM1 (HEXIM P-TEFb complex subunit 1)

Genes annotated directly: involved in, ISS (6):
PDE2A, MEF2A, IGF2, HSPA1A, MEF2C, AURKB

Further genes annotated to more specific terms (4):
- ZNF451 (zinc finger protein 451)
- SCAF4 (SR-related CTD associated factor 4)
- HMGB1 (high mobility group box 1)
- SCAF8 (SR-related CTD associated factor 8)
